CDCA8 (Homo sapiens): relations recorded in curated interaction databases

CDCA8 interacts with ANLN (BioGRID) [PMID 31586073]; APEX1 (BioGRID) [PMID 34079125]; ASF1A (BioGRID) [PMID 34079125]; ATP4A (IntAct/BioGRID) [PMID 26186194, 28514442, 33961781]; AURKB (IntAct/DIP/BioGRID/HPRD) [PMID 15249581, 15260989, 17099693, 17956729, 18243099, 18946085 and 10 more]; BIRC5 (IntAct/DIP/BioGRID/HPRD) [PMID 15249581, 15260989, 16291752, 16571674, 17099693, 17956729 and 10 more]; CAMK2A (IntAct/BioGRID) [PMID 26186194, 28514442]; CAMKK2 (BioGRID) [PMID 36736316]; CBX1 (BioGRID) [PMID 36129980]; CBX3 (BioGRID) [PMID 34079125]; CBX5 (IntAct/BioGRID) [PMID 20562864]; CCDC6 (BioGRID) [PMID 36736316]; CCDC71 (BioGRID) [PMID 34780483]; CDC14B (IntAct/BioGRID) [PMID 27880917]; CDC27 (BioGRID) [PMID 32934012]; CDH1 (BioGRID) [PMID 32934012]; CENPA (BioGRID/HPRD) [PMID 17099693, 34079125]; CHCHD2 (BioGRID) [PMID 33961781]; CHMP4B (BioGRID) [PMID 31586073]; CHMP4C (BioGRID) [PMID 31586073]; CIT (BioGRID) [PMID 31586073]; CRMP1 (IntAct/BioGRID) [PMID 26186194, 28514442, 33961781]; CUL4B (IntAct/BioGRID) [PMID 26496610, 30945288]; DCAF13 (BioGRID) [PMID 29499938]; DCLK1 (IntAct/BioGRID) [PMID 26186194, 28514442, 33961781].
CDCA8 interacts with DPYSL2 (BioGRID) [PMID 26186194]; DPYSL3 (IntAct/BioGRID) [PMID 26186194, 28514442, 33961781]; ECT2 (BioGRID) [PMID 31586073]; EEF1A1 (BioGRID) [PMID 35271311]; EEF1B2 (BioGRID) [PMID 35271311]; EEF1D (BioGRID) [PMID 35271311]; EEF1G (BioGRID) [PMID 35271311]; ELAVL1 (BioGRID) [PMID 19322201]; EMILIN1 (IntAct/BioGRID) [PMID 32296183]; EWSR1 (BioGRID) [PMID 24999758]; FBXO17 (IntAct/BioGRID) [PMID 32296183]; GAS2L3 (IntAct/BioGRID) [PMID 24571573]; GNG2 (IntAct/BioGRID) [PMID 26186194, 28514442]; GPM6B (BioGRID) [PMID 26186194]; GYS1 (IntAct/BioGRID) [PMID 32296183]; H2BC10 (IntAct/BioGRID) [PMID 25281560, 34079125]; H2BC21 (BioGRID) [PMID 35271311]; H2BC4 (IntAct/BioGRID) [PMID 25281560, 34079125]; H2BC6 (IntAct/BioGRID) [PMID 25281560, 34079125]; H2BC7 (IntAct/BioGRID) [PMID 25281560, 34079125]; H2BC8 (IntAct/BioGRID) [PMID 25281560, 34079125]; H3-3A (BioGRID) [PMID 36089195]; H3-3B (BioGRID) [PMID 36089195]; H3C1 (IntAct/BioGRID) [PMID 25281560, 34079125, 36089195]; H3C10 (IntAct/BioGRID) [PMID 25281560, 34079125, 36089195].
CDCA8 interacts with H3C11 (IntAct/BioGRID) [PMID 25281560, 34079125, 36089195]; H3C12 (IntAct/BioGRID) [PMID 25281560, 34079125, 36089195]; H3C13 (BioGRID) [PMID 20929775]; H3C14 (BioGRID) [PMID 20929775]; H3C15 (BioGRID) [PMID 20929775]; H3C2 (IntAct/BioGRID) [PMID 25281560, 34079125, 36089195]; H3C3 (IntAct/BioGRID) [PMID 25281560, 34079125, 36089195]; H3C4 (IntAct/BioGRID) [PMID 25281560, 34079125, 36089195]; H3C6 (IntAct/BioGRID) [PMID 25281560, 34079125, 36089195]; H3C7 (IntAct/BioGRID) [PMID 25281560, 34079125, 36089195]; H3C8 (IntAct/BioGRID) [PMID 25281560, 34079125, 36089195]; HLA-DRB3 (IntAct/BioGRID) [PMID 21988832]; HMBOX1 (IntAct/BioGRID) [PMID 32296183]; HMGA2 (BioGRID) [PMID 36835656]; HNF4A (BIND) [PMID 14988562]; INCENP (IntAct/DIP/BioGRID/HPRD) [PMID 15249581, 16239925, 16571674, 17099693, 17956729, 18946085 and 3 more]; KIF14 (BioGRID) [PMID 31586073]; KIF20A (IntAct/BioGRID) [PMID 26496610, 31586073]; KIF23 (BioGRID) [PMID 31586073]; KIF2C (IntAct/BioGRID) [PMID 26496610]; KMT2E (BioGRID) [PMID 22797924]; LDOC1 (IntAct) [PMID 31515488]; LILRA5 (BioGRID) [PMID 33961781]; LYN (BioGRID) [PMID 34079125]; MAPKAPK5 (IntAct/BioGRID) [PMID 21988832].
CDCA8 interacts with MAPT (IntAct/BioGRID) [PMID 28514442, 33961781]; MTHFR (IntAct/BioGRID) [PMID 26186194, 28514442, 33961781]; MYH3 (IntAct/BioGRID) [PMID 26186194, 28514442, 33961781]; MYH4 (IntAct/BioGRID) [PMID 26186194, 28514442, 33961781]; MYH7 (IntAct/BioGRID) [PMID 26186194, 28514442, 33961781]; MYH9 (IntAct/BioGRID) [PMID 26496610]; NEDD1 (IntAct/BioGRID) [PMID 26496610]; NEK3 (IntAct/BioGRID) [PMID 21988832]; NKAPD1 (IntAct/BioGRID) [PMID 32296183]; NOP9 (IntAct/BioGRID) [PMID 26496610]; NTAQ1 (IntAct/BioGRID) [PMID 32296183]; NUCKS1 (BioGRID) [PMID 35271311]; OBSL1 (BioGRID) [PMID 24711643]; PARP1 (BioGRID) [PMID 34079125]; PCM1 (BioGRID) [PMID 36736316]; PIAS2 (BioGRID) [PMID 18946085]; PIH1D2 (IntAct/BioGRID) [PMID 32296183]; PLEKHA4 (BioGRID) [PMID 31091453]; POLR1G (BioGRID) [PMID 34079125]; PPP2R2B (BioGRID) [PMID 33961781]; PRC1 (BioGRID) [PMID 31586073]; RANBP2 (BioGRID) [PMID 18946085]; RCC2 (BioGRID) [PMID 15249581]; RET (BioGRID) [PMID 36736316]; RPRD1B (IntAct/BioGRID) [PMID 32296183].
CDCA8 interacts with RPS24 (BioGRID) [PMID 34079125]; RPS6 (BioGRID) [PMID 34079125]; RRP1B (IntAct) [PMID 19710015]; S100A2 (BioGRID) [PMID 33961781]; S100P (BioGRID) [PMID 33961781]; SENP3 (BioGRID) [PMID 18946085]; SET (IntAct/BioGRID) [PMID 32296183]; SGO1 (IntAct/DIP/BioGRID) [PMID 20739936]; SGO2 (IntAct/DIP/BioGRID) [PMID 20739936]; SNAP91 (IntAct/BioGRID) [PMID 26186194, 28514442]; SNAPC5 (IntAct/BioGRID) [PMID 32296183]; SPANXN2 (IntAct/BioGRID) [PMID 32296183]; STXBP1 (IntAct/BioGRID) [PMID 26186194, 28514442, 33961781]; SYP (BioGRID) [PMID 26186194]; SYT1 (IntAct/BioGRID) [PMID 28514442, 33961781]; TERF2IP (BioGRID) [PMID 34079125]; TK2 (BioGRID) [PMID 33961781]; TNFRSF1B (BioGRID) [PMID 33961781]; TNIP2 (BioGRID) [PMID 27609421]; TRIM44 (IntAct/BioGRID) [PMID 28514442, 33961781]; TTK (IntAct/BioGRID) [PMID 18243099]; UBE2I (BioGRID) [PMID 18946085]; USP35 (BioGRID) [PMID 34438346]; VARS1 (BioGRID) [PMID 35271311]; VMA21 (BioGRID) [PMID 20360068].
CDCA8 interacts with VSNL1 (IntAct/BioGRID) [PMID 26186194, 28514442, 33961781]; XPO1 (BioGRID) [PMID 17099693]; ZBTB2 (BioGRID) [PMID 33301849]; ZNF277 (IntAct/BioGRID) [PMID 32296183]; ZNF330 (BioGRID) [PMID 34079125]; ZRANB1 (BioGRID) [PMID 35944360].
CDCA8 is affected by zinc(2+) (IntAct) [PMID 14681455, 23175282].
CDCA8 is in a complex with AURKB (IntAct/CORUM) [PMID 14681455, 15260989, 16571674, 17099693, 23175282]; BIRC5 (IntAct/CORUM) [PMID 14681455, 15260989, 16571674, 17099693, 23175282]; INCENP (IntAct/CORUM) [PMID 14681455, 16571674, 17099693, 23175282].